GO term: ATP transmembrane transporter activity
Species: Arabidopsis thaliana
Database: Gene Ontology annotations
Description: Enables the transfer of ATP, adenosine triphosphate, from one side of a membrane to the other.
Identifier: GO:0005347
Parent terms: is a adenine nucleotide transmembrane transporter activity; is a purine ribonucleotide transmembrane transporter activity
Child terms with annotated genes: ATP:ADP antiporter activity (8)
Aspect: molecular function
Evidence codes: IBA biological aspect of ancestor; IDA direct assay; IEA electronic annotation; IMP mutant phenotype

Genes annotated directly (11):
- PNC1 (peroxisomal adenine nucleotide carrier 1): enables, IDA PMID:19073763; IEA; IBA
- NTT1 (nucleotide transporter 1): enables, IMP PMID:30352850
- ADNT1 (adenine nucleotide transporter 1): enables, IDA PMID:18923018
- ER-ANT1 (endoplasmic reticulum-adenine nucleotide transporter 1): enables, IEA
- PM-ANT (Mitochondrial substrate carrier family protein): enables, IDA PMID:21540435; IEA
- TAAC (thylakoid ATP/ADP carrier): enables, IDA PMID:17261580
- APC1 (Mitochondrial substrate carrier family protein): enables, IDA PMID:26140942; IDA PMID:26444389; IEA
- APC3 (Mitochondrial substrate carrier family protein): enables, IDA PMID:26140942; IDA PMID:26444389; IEA
- APC2: enables, IDA PMID:26140942; IDA PMID:26444389; IEA
- ATNTT2 (TLC ATP/ADP transporter): enables, IMP PMID:30352850
- PNC2 (peroxisomal adenine nucleotide carrier 2): enables, IDA PMID:19073762; IEA; IBA

Further genes annotated to more specific terms (4):
AT5G05310 AAC2 AAC3 AAC1
